MP_ABNORMAL_LARGE_INTESTINE_MORPHOLOGY
Mus musculus, MSigDB 2026.2.Mm, Mammalian Phenotype Ontology

any structural anomaly of the portion of the digestive tube extending from the ileocecal valve to the anus, consisting of the cecum, colon, rectum and anal canal

Exact source: MP:0000489

Members (240):
6820408C15Rik, Abcb1a, Abl1, Ace2, Actg2, Adamdec1, Adamts18, Aebp2, Afdn, Agr2, Ahr, Akr1b8, Anp32b, Anxa1, Ap2s1, Apc, Araf, Arhgap17, Aspscr1, Atp5if1, Atp7a, Axin1, B3gnt6, Bcam, Bdnf,
Btbd8, C1qtnf1, Camkv, Cartpt, Casp2, Cbx2, Ccl28, Cdx2, Ceacam1, Cftr, Chsy1, Chtop, Cir1, Clmp, Cmip, Cnr2, Cplane1, Cpne7, Crbn, Ctrc, Cyld, Cyrib, Dact1, E2f4, Edn3,
Ednrb, Efemp1, Egfr, Enpp3, Epcam, Eppin, Errfi1, Esr2, Evc2, Fads6, Fam227b, Fam3d, Fem1a, Fermt1, Ffar2, Fgf10, Fgf9, Fgfr2, Fndc4, Fnip1, Fpr2, Fpr3, Frem1, Gast, Gatm,
Gdf11, Gdnf, Gfus, Gimap5, Gli3, Gm14496, Gnai2, Gopc, Got2, Gpa33, Gper1, Gpr35, Gt(ROSA)26Sor, Guca2a, Gucy1b1, Hdac2, Hoxa13, Hoxd13, Hr, Ica1, Ica1l, Igf2bp1, Ihh, Il10, Il10rb,
Il17re, Il19, Il2, Il22, Il25, Il2ra, Il2rg, Il6st, Irag1, Jak3, Kbtbd12, Kcnn4, Kif16b, Kif26a, Kit, Klf4, Klf5, Klrb1, Kras, Krt8, Lefty2, Lep, Lmna, Loxl1, Lpo,
Ltb, Ltbp4, Lypd8, Man2a1, Map3k8, Mark2, Mcm2, Mgat2, Mgst2, Mir139, Misp, Mllt10, Mlxipl, Msh2, Muc2, Myc, Mycn, Myoz1, Ndst4, Nfil3, Nfkb1, Nkx2-3, Nlrp6, Nr1h4, Nr5a2,
Nup35, Or1e1c, Or1e32, Pan3, Pcsk5, Plau, Plg, Ppia, Pramel12, Prkdc, Prox2, Psmb11, Pten, Ptgs1, Ptgs2, Pycard, Rad23b, Raph1, Rasa1, Rela, Ret, Retnlb, Ripk1, Rit1, Rnf20,
Rorc, Runx1t1, Runx3, Sall4, Sav1, Scmh1, Sema6c, Sestd1, Shfl, Shh, Six1, Slc12a2, Slc12a5, Slc17a8, Slc19a1, Slc22a4, Slc26a3, Slc29a3, Slc44a4, Slc49a4, Slc4a4, Slc5a1, Slc9a3, Slc9a8, Smad3,
Smad4, Sox10, Srpk3, Srrm1, St6galnac1, Stk11, Stx2, Tbl1xr1, Tcf7l2, Tfr2, Tgfb1, Thg1l, Tle4, Tlr2, Tlr4, Tlr5, Tlx2, Tmcc2, Tmem132a, Tmem248, Tmem258, Tmpo, Tnfaip8, Trim31, Trp53,
Trp63, Ttll3, Tvp23b, Ubac2, Uqcrh, Ush1c, Vdr, Vipr1, Wnt10b, Wnt5a, Wrnip1, Yipf6, Zfp398, Zfp61, Zranb1
